epiglottis
Mus musculus, Alliance of Genome Resources curated wild-type expression

Identifier: EMAPA:18289
Parent terms: part of oral region
Aspect: anatomical structure

Genes expressed here (7):
- Trmt1l (tRNA methyltransferase 1 like): (TS24, knock-in reporter) PMID:17198746
- Fbn1 (fibrillin 1): (TS24, RNA in situ) PMID:7744963
- Kat8 (K(lysine) acetyltransferase 8): (TS23, RNA in situ) PMID:17517537
- Prr15 (proline rich 15): (TS25, RNA in situ) PMID:12768423; (TS23, RNA in situ) PMID:12768423
- Kat5 (K(lysine) acetyltransferase 5): (TS23, RNA in situ) PMID:17517537
- Fbn2 (fibrillin 2): (TS24, RNA in situ) PMID:7744963
- Tle3 (transducin-like enhancer of split 3): (TS24, RNA in situ) PMID:8989517
